Organism: Saccharomyces cerevisiae S288C
Source: Alliance of Genome Resources disease annotations
Evidence codes: IEA electronic annotation; ISS sequence or structural similarity

Associated genes (127):
- ZWF1 (glucose-6-phosphate dehydrogenase): marker via orthology, IEA based on G6PD (Hsa)
- SSA3 (Hsp70 family ATPase SSA3): implicated via orthology, IEA based on HSPA1B (Hsa)
- DAP2 (dipeptidyl aminopeptidase): implicated via orthology, IEA based on DPP4 (Hsa)
- YFH1 (ferroxidase): implicated via orthology, IEA based on FXN (Hsa)
- RIM11 (serine/threonine protein kinase RIM11): marker via orthology, IEA based on Gsk3b (Rno)
- YJR096W (aldo-keto reductase superfamily protein): implicated via orthology, IEA based on AKR1B1 (Hsa)
- HST1 (histone deacetylase HST1): implicated via orthology, IEA based on Sirt1 (Dme), Sirt1 (Rno)
- PKC1 (protein kinase C): implicated via orthology, IEA based on Prkci (Mmu) | marker via orthology, IEA based on Prkce (Rno), Prkcz (Rno)
- YUH1 (ubiquitin-specific protease YUH1): implicated via orthology, IEA based on Uch (Dme)
- PCP1 (rhomboid protease PCP1): marker via orthology, IEA based on PARL (Hsa) | implicated via orthology, IEA based on PARL (Hsa)
- HMG2 (hydroxymethylglutaryl-CoA reductase (NADPH) HMG2): implicated via orthology, IEA based on HMGCR (Hsa), Hmgcr (Rno)
- ATG8 (ubiquitin-like protein ATG8): marker via orthology, IEA based on Map1lc3a (Rno)
- NPP2 (nucleotide diphosphatase/phosphodiesterase NPP2): implicated via orthology, IEA based on ENPP1 (Hsa)
- IRC21 (Irc21p): implicated via orthology, IEA based on CYB5R4 (Hsa), Cyb5r4 (Mmu)
- ALD6 (aldehyde dehydrogenase (NADP(+)) ALD6): implicated via orthology, IEA based on ALDH2 (Hsa)
- COX2 (cytochrome c oxidase subunit 2): marker via orthology, IEA based on Mt-co2 (Rno)
- SSO1 (syntaxin): marker via orthology, IEA based on STX1A (Hsa)
- SSE2 (adenyl-nucleotide exchange factor SSE2): marker via orthology, IEA based on HSPA4 (Hsa)
- KSS1 (mitogen-activated serine/threonine-protein kinase KSS1): implicated via orthology, IEA based on Mapk1 (Rno), Mapk3 (Rno)
- DNM1 (dynamin-related GTPase DNM1): marker via orthology, IEA based on Dnm1l (Rno)
- NRE1 (sepiapterin reductase family protein): implicated via orthology, IEA based on HSD11B1 (Hsa)
- VVS1 (Vvs1p): implicated via orthology, IEA based on SLC2A1 (Hsa), SLC2A2 (Hsa), SLC2A4 (Hsa), Slc2a2 (Mmu), Slc2; IEA based on SLC2A2 (Hsa) | marker via orthology, IEA based on SLC2A3 (Hsa)
- TUM1 (thiosulfate sulfurtransferase): marker via orthology, IEA based on Mpst (Rno)
- STE6 (ATP-binding cassette a-factor transporter STE6): implicated via orthology, IEA based on ABCB1 (Hsa)
- PIG2 (putative protein phosphatase regulator PIG2): implicated via orthology, IEA based on PPP1R3A (Hsa), Ppp1r3a (Mmu), Ppp1r3c (Mmu); IEA based on PPP1R3A (Hsa)
- CAK1 (cyclin-dependent protein kinase-activating kinase CAK1): implicated via orthology, IEA based on CDK4 (Hsa)
- AQY3 (Aqy3p): marker via orthology, IEA based on AQP7 (Hsa)
- SPO20 (Spo20p): implicated via orthology, IEA based on Snap25 (Mmu)
- ALD2 (aldehyde dehydrogenase (NAD(+)) ALD2): implicated via orthology, IEA based on ALDH2 (Hsa)
- BI2 (cytochrome b mRNA maturase bI2): marker via orthology, IEA based on Mt-cyb (Rno)
- NPP1 (nucleotide diphosphatase/phosphodiesterase NPP1): implicated via orthology, IEA based on ENPP1 (Hsa)
- YPR1 (trifunctional aldehyde reductase/carbonyl reductase (NADPH)/glucose 1-dehydrogenase (NADP(+)) YPR1): implicated via orthology, IEA based on AKR1B1 (Hsa)
- GUT2 (glycerol-3-phosphate dehydrogenase): implicated via orthology, IEA based on GPD2 (Hsa)
- GFA1 (glutamine--fructose-6-phosphate transaminase (isomerizing) GFA1): implicated via orthology, IEA based on GFPT2 (Hsa) | marker via orthology, IEA based on GFPT1 (Hsa)
- YCF1 (ATP-binding cassette glutathione S-conjugate transporter YCF1): marker via orthology, IEA based on Abcc2 (Rno)
- ECM38 (gamma-glutamyltransferase): marker via orthology, IEA based on GGT1 (Hsa)
- CMD1 (calmodulin): marker via orthology, IEA based on Calm1 (Rno)
- PPH21 (phosphoprotein phosphatase 2A catalytic subunit PPH21): marker via orthology, IEA based on Ppp2ca (Rno)
- CTS2 (putative chitinase): marker via orthology, IEA based on CHI3L1 (Hsa)
- KIN28 (TFIIH complex serine/threonine-protein kinase subunit KIN28): implicated, ISS based on AKT2 (Hsa) PMID:28542158
- LAG1 (sphingosine N-acyltransferase LAG1): implicated, ISS based on CERS2 (Hsa) PMID:29626628
- FPS1 (Fps1p): marker via orthology, IEA based on AQP7 (Hsa)
- FOL2 (GTP cyclohydrolase I): implicated via orthology, IEA based on GCH1 (Hsa)
- HMS1 (Hms1p): implicated via orthology, IEA based on USF1 (Hsa); IEA based on SREBF2 (Hsa), USF1 (Hsa)
- YHP1 (Yhp1p): marker via orthology, IEA based on Arx (Rno)
- PAA1 (polyamine acetyltransferase): implicated via orthology, IEA based on Aanat (Rno)
- ALD3 (aldehyde dehydrogenase (NAD(+)) ALD3): implicated via orthology, IEA based on ALDH2 (Hsa)
- AAH1 (adenine deaminase): marker via orthology, IEA based on ADA (Hsa)
- SEC9 (Sec9p): implicated via orthology, IEA based on Snap25 (Mmu)
- PPH22 (phosphoprotein phosphatase 2A catalytic subunit PPH22): marker via orthology, IEA based on Ppp2ca (Rno)
- SSP120 (nucleobindin SSP120): marker via orthology, IEA based on NUCB2 (Hsa), Nucb2 (Rno)
- FKH1 (forkhead family transcription factor FKH1): implicated via orthology, IEA based on FOXC2 (Hsa)
- OGG1 (8-oxoguanine glycosylase OGG1): marker via orthology, IEA based on OGG1 (Hsa)
- FUS3 (mitogen-activated serine/threonine-protein kinase FUS3): implicated via orthology, IEA based on Mapk1 (Rno), Mapk3 (Rno)
- ARG4 (argininosuccinate lyase ARG4): marker via orthology, IEA based on ASL (Hsa)
- TOR2 (phosphatidylinositol kinase-related protein kinase TOR2): implicated via orthology, IEA based on MTOR (Hsa) | marker via orthology, IEA based on Mtor (Rno)
- LCB5 (sphinganine kinase LCB5): implicated via orthology, IEA based on SPHK1 (Hsa)
- SOD2 (superoxide dismutase SOD2): implicated via orthology, IEA based on SOD2 (Hsa)
- HXK2 (hexokinase 2): implicated via orthology, IEA based on GCK (Hsa), Gck (Mmu), Gck (Rno), HK2 (Hsa)
- CTT1 (catalase T): marker via orthology, IEA based on CAT (Hsa)
- LTP1 (tyrosine protein phosphatase LTP1): implicated via orthology, IEA based on ACP1 (Hsa)
- SIR2 (NAD-dependent histone deacetylase SIR2): implicated via orthology, IEA based on Sirt1 (Dme), Sirt1 (Rno)
- KEX2 (kexin KEX2): implicated via orthology, IEA based on PCSK1 (Hsa), Pcsk1 (Rno) | marker via orthology, IEA based on Pcsk1 (Rno)
- LCB4 (sphinganine kinase LCB4): implicated via orthology, IEA based on SPHK1 (Hsa)
- TYE7 (Tye7p): marker via orthology, IEA based on Srebf1 (Rno) | implicated via orthology, IEA based on SREBF1 (Hsa), SREBF2 (Hsa), USF1 (Hsa); IEA based on SREBF1 (Hsa), USF1 (Hsa)
- GLK1 (glucokinase): implicated via orthology, IEA based on GCK (Hsa), Gck (Mmu), Gck (Rno), HK2 (Hsa)
- PTP1 (tyrosine protein phosphatase PTP1): implicated via orthology, IEA based on PTPN1 (Hsa), PTPRD (Hsa); IEA based on PTPN1 (Hsa)
- ATP2 (F1F0 ATP synthase subunit beta): marker via orthology, IEA based on Atp5f1b (Rno)
- HOG1 (mitogen-activated protein kinase HOG1): implicated via orthology, IEA based on MAPK8 (Hsa), MAPK9 (Hsa), Mapk8 (Rno), Mapk9 (Rno)
- SCH9 (serine/threonine protein kinase SCH9): marker via orthology, IEA based on AKT2 (Hsa), Akt1 (Rno) | implicated via orthology, IEA based on AKT2 (Hsa), Akt (Dme), Akt1 (Rno), Akt2 (Mmu)
- MET12 (methylenetetrahydrofolate reductase (NAD(P)H) MET12): implicated via orthology, IEA based on MTHFR (Hsa)
- BI4 (intron-encoded RNA maturase bI4): marker via orthology, IEA based on Mt-cyb (Rno)
- ALD4 (aldehyde dehydrogenase (NADP(+)) ALD4): implicated via orthology, IEA based on ALDH2 (Hsa)
- SMC1 (cohesin subunit SMC1): marker via orthology, IEA based on Smc1a (Rno)
- IRC24 (sepiapterin reductase family protein IRC24): implicated via orthology, IEA based on HSD11B1 (Hsa)
- SSO2 (syntaxin): marker via orthology, IEA based on STX1A (Hsa)
- RHB1 (putative GTPase RHB1): implicated via orthology, IEA based on Rheb (Dme)
- STE24 (zinc metalloprotease): implicated, ISS based on ZMPSTE24 (Hsa) PMID:29526462
- HCM1 (Hcm1p): implicated via orthology, IEA based on FOXA2 (Hsa) | marker via orthology, IEA based on Foxa2 (Rno)
- STE4 (G protein subunit beta): implicated via orthology, IEA based on GNB3 (Hsa)
- HXK1 (hexokinase 1): implicated via orthology, IEA based on GCK (Hsa), Gck (Mmu), Gck (Rno), HK2 (Hsa)
- SSA2 (Hsp70 family chaperone SSA2): implicated via orthology, IEA based on HSPA1B (Hsa)
- SSA4 (Hsp70 family chaperone SSA4): implicated via orthology, IEA based on HSPA1B (Hsa)
- COB (cytochrome b): marker via orthology, IEA based on Mt-cyb (Rno)
- VPS73 (putative sugar transporter): implicated via orthology, IEA based on SLC2A2 (Hsa); IEA based on SLC2A1 (Hsa), SLC2A2 (Hsa), SLC2A4 (Hsa), Slc2a2 (Mmu), Slc2 | marker via orthology, IEA based on SLC2A3 (Hsa)
- ADP1 (putative ATP-dependent permease ADP1): marker via orthology, IEA based on Abcg2 (Rno)
- GIP2 (Gip2p): implicated via orthology, IEA based on PPP1R3A (Hsa), Ppp1r3a (Mmu), Ppp1r3c (Mmu); IEA based on PPP1R3A (Hsa)
- GLC7 (type 1 serine/threonine-protein phosphatase catalytic subunit GLC7): implicated via orthology, IEA based on Pp1-87B (Dme)
- SSA1 (Hsp70 family ATPase SSA1): implicated via orthology, IEA based on HSPA1B (Hsa)
- IFA38 (ketoreductase): marker via orthology, IEA based on Hsd17b3 (Rno)
- PYK2 (pyruvate kinase PYK2): implicated via orthology, IEA based on PKLR (Hsa)
- TOR1 (phosphatidylinositol kinase-related protein kinase TOR1): marker via orthology, IEA based on Mtor (Rno) | implicated via orthology, IEA based on MTOR (Hsa)
- HST2 (histone deacetylase HST2): marker via orthology, IEA based on SIRT3 (Hsa)
- GTT2 (glutathione transferase GTT2): implicated via orthology, IEA based on GSTT1 (Hsa)
- MHT1 (S-adenosylmethionine-homocysteine S-methyltransferase MHT1): marker via orthology, IEA based on Mtr (Rno)
- CCH1 (calcium channel protein CCH1): implicated via orthology, IEA based on CACNA1D (Hsa) | marker via orthology, IEA based on CACNA1D (Hsa)
- PTP3 (tyrosine protein phosphatase PTP3): implicated via orthology, IEA based on PTPRD (Hsa)
- SSE1 (adenyl-nucleotide exchange factor SSE1): marker via orthology, IEA based on HSPA4 (Hsa)
- STE23 (metalloendopeptidase): implicated via orthology, IEA based on IDE (Hsa), Ide (Rno)
- PEP8 (retromer subunit PEP8): implicated via orthology, IEA based on VPS26A (Hsa)
- IZH3 (Izh3p): implicated via orthology, IEA based on ADIPOR2 (Hsa)
- GYL1 (Gyl1p): implicated via orthology, IEA based on TBC1D4 (Hsa)
- ECM14 (putative metallocarboxypeptidase): marker via orthology, IEA based on CPB2 (Hsa)
- HMG1 (hydroxymethylglutaryl-CoA reductase (NADPH) HMG1): implicated via orthology, IEA based on HMGCR (Hsa), Hmgcr (Rno)
- BI3 (cytochrome b mRNA maturase bI3): marker via orthology, IEA based on Mt-cyb (Rno)
- VPS30 (beclin 1): marker via orthology, IEA based on Becn1 (Rno)
- SDH2 (succinate dehydrogenase iron-sulfur protein subunit SDH2): implicated via orthology, IEA based on Sdhb (Mmu)
- ATG26 (sterol 3-beta-glucosyltransferase): marker via orthology, IEA based on Ugt1a6a (Rno)
- EMI2 (putative glucokinase): implicated via orthology, IEA based on GCK (Hsa), Gck (Mmu), Gck (Rno), HK2 (Hsa)
- CTA1 (catalase A): marker via orthology, IEA based on CAT (Hsa)
- ALT1 (alanine transaminase ALT1): marker via orthology, IEA based on Gpt (Rno), Gpt2 (Rno)
- VMR1 (putative ATP-binding cassette multidrug transporter VMR1): implicated via orthology, IEA based on ABCC8 (Hsa)
- FZO1 (mitofusin): marker via orthology, IEA based on MFN2 (Hsa)
- ALD5 (aldehyde dehydrogenase (NAD(P)(+)) ALD5): implicated via orthology, IEA based on ALDH2 (Hsa)
- GCY1 (glycerol 2-dehydrogenase (NADP(+)) GCY1): implicated via orthology, IEA based on AKR1B1 (Hsa)
- ALT2 (alanine transaminase ALT2): marker via orthology, IEA based on Gpt (Rno), Gpt2 (Rno)
- MRL1 (Mrl1p): implicated via orthology, IEA based on IGF2R (Hsa)
- BPT1 (ATP-binding cassette bilirubin transporter BPT1): marker via orthology, IEA based on Abcc2 (Rno)
- YMR084W (putative glutamine--fructose-6-phosphate transaminase): marker via orthology, IEA based on GFPT1 (Hsa)
- MET13 (methylenetetrahydrofolate reductase (NAD(P)H) MET13): implicated via orthology, IEA based on MTHFR (Hsa)
- MRK1 (putative serine/threonine protein kinase MRK1): marker via orthology, IEA based on Gsk3b (Rno)
- HMX1 (Hmx1p): marker via orthology, IEA based on Hmox1 (Rno) | implicated via orthology, IEA based on HMOX1 (Hsa)
- SOD1 (superoxide dismutase SOD1): marker via orthology, IEA based on SOD1 (Hsa)
- GLO1 (lactoylglutathione lyase GLO1): implicated via orthology, IEA based on GLO1 (Hsa), Glo1 (Dme)
- IZH1 (PAQR-type receptor): implicated via orthology, IEA based on ADIPOR2 (Hsa)
- YMR085W (uncharacterized protein): marker via orthology, IEA based on GFPT1 (Hsa)
- SNF1 (AMP-activated serine/threonine-protein kinase catalytic subunit SNF1): implicated via orthology, IEA based on Prkaa1 (Rno); IEA based on PRKAA2 (Hsa)

Further genes annotated to more specific terms (19):
AQY1, ARA1, ATG7, BCK1, CRN1, ELO1, ELO2, ELO3, FMS1, GLN1, GLR1, NPL3, NTF2, SGF29, TDH1, TDH2, TDH3, TEP1, TIM44

Disease: type 2 diabetes mellitus
A diabetes mellitus that is characterized by high blood sugar, insulin resistance, and relative lack of insulin.
Identifier: DOID:9352
Synonyms: adult-onset diabetes mellitus; diabetes mellitus, noninsulin-dependent, late-onset; Diabetes Mellitus, Type II; Diabetes mellitus with hyperinsulinemia; insulin-resistant diabetes mellitus; Ketosis-Resistant Diabetes Mellitus
Parent terms: is a diabetes mellitus
Child terms with annotated genes: diabetic angiopathy (40)
